Organism: Homo sapiens
Source: ChEA3 tissue library, adipose
Content: genes co-expressed with the factor in samples of this tissue

Co-expressed genes (300):
AASDHPPT, MAGT1, ANKRD13C, MTFR1, TIPRL, CDC40, ZUP1, COPB1, NARS2, TMED7, CSNK1A1, ZNF416, PPP4R2, NSUN3, DDX20, DHX29, CARNMT1, RARS1, POLR2B, ERCC8, MMADHC, NUP37, ITFG1, ADO, WARS2,
BZW1, TMED2, ZNF287, TRIM23, SMG8, TWF1, ARMCX5, ZNF184, GTPBP8, GTF2H3, ZBTB6, FAF2, KIAA1586, ZDHHC20, SLC30A9, MED21, IFT70A, PIGN, RLIG1, MGAT2, PRMT3, THAP9, TMED10, SSR1, SEC23A,
IMPA1, RAMAC, ZNF468, TRIM37, AASDH, MSANTD4, RANBP6, ZBED8L, NTAQ1, DHX32, DPY19L1, INTS13, EIF2S1, ZNF433, MIER3, AP1AR, UTP18, FAM114A2, ZNF79, ZNF613, ABCD3, ZNF132, MKRN2, SPTLC1, ZNF17,
COIL, GTF2E1, KBTBD6, ZW10, SMIM13, FAM216A, RPE, MAPK6, FASTKD2, MINPP1, NANP, ADSL, JKAMP, TMTC3, ORC3, TMEM167A, CCDC43, LRIF1, RXYLT1, ZNF614, DESI2, CCDC126, ZNF286A, NIPA2, ZNF256,
PPAT, CAND1, C6orf120, TBC1D19, CLDN12, FASTKD3, ABCE1, FBXO28, SNX14, CUL5, ASB7, TBCE, GSKIP, BZW2, MFAP3, GRSF1, SLC2A13, ALG2, SLC30A5, ZNF214, PIGK, SLC35A5, TBPL1, SLC30A6, LZIC,
RFK, PALB2, SHLD3, FUCA2, UBE2Q2, CLP1, C2orf69, XRN2, ARL6, DNAAF2, DCAF13, GSR, SMU1, IBTK, TBK1, ORC5, ACBD3, GZF1, LYPLA1, CAPZA1, MORF4L2, CCNG1, EIF3M, MED20, PAFAH1B2,
TDG, FAS, FKTN, WDCP, MRPS35, THUMPD3, MIPEP, AMMECR1L, MCTS1, THAP1, RMDN2, GET1, KLHL9, YME1L1, TRMT11, ZNF565, SMARCAD1, DERA, SOCS6, BFAR, GLO1, ELMOD2, RNF2, LNP1, ADSS2,
KDM1A, RBM45, PLRG1, EDEM3, OSGEPL1, SNRNP40, TMED7-TICAM2, RBBP9, PUS3, METAP1, POLR2M, SLC71A1, BTBD1, COPS3, KANSL2, THG1L, GLUD1, ELP2, NDFIP2, HSPA13, STT3B, SRPRB, RAP1GDS1, CUL2, C3orf38,
CISD2, SPTY2D1, ZNF229, TMEM128, ZNF45, AMD1, AKAP10, MED18, TMEM117, PTDSS1, GDI2, TRIAP1, MINDY3, MIB1, PPP3CC, SLC39A9, PEX12, MAP9, ZNF879, CNIH1, MRGBP, C10orf88, ASF1A, RPL7L1, ZNF485,
SPRTN, OAT, YAE1, RFESD, SRXN1, HSF2, BET1, C8orf76, ZCCHC17, IARS1, RNF139, EFR3A, FSBP, PRPSAP2, TWSG1, RADX, PDIA6, TRMT10C, ZNF816, ALKBH1, DCPH1, ZNF12, TM9SF2, ZNF146, ABRAXAS2,
HEATR3, RAB10, CTD-2021K4.1, TMCO1, SFXN1, FBXO45, ZKSCAN5, TEX30, VTA1, ZNF112, CHM, CCT2, HSPA14, RWDD4, NUP133, UPRT, CAAP1, TPST1, PRPS2, PRPF18, EIF2S3, TXNDC9, YIPF5, CPSF3, CMTR2,
TBCC, ULBP3, CENPN, CTD-2331H12.8, ATAD1, DHFR2, BNIP1, TOMM70, C14orf119, PCGF6, USP38, COMMD8, ZNF616, FANCF, MAP3K7, AGPAT5, NUP54, POLR1E, CEP20, RDH14, CEP15, DNAJB9, ZFP1, ZMPSTE24, WDR41

Transcription factor: ZNF627 (zinc finger protein 627)
